Organism: Sus scrofa
Source: Gene Ontology annotations
Aspect: biological process
Evidence codes: IBA biological aspect of ancestor

Genes annotated directly (1):
- KIF26B (kinesin family member 26B): involved in, IBA

GO term: ureteric bud invasion
The process in which the ureteric bud grows along its axis and contributes to the formation of the metanephros.
Identifier: GO:0072092
Parent terms: is a developmental growth involved in morphogenesis; part of ureteric bud elongation; part of metanephric renal vesicle formation
